# GO0061030 epithelial cell differentiation involved in mammary gland alveolus development

Organism: Homo sapiens
Source: miEAA, miRWalk GO mature

microRNAs (18):
hsa-let-7b-5p hsa-miR-103a-3p hsa-miR-106b-3p hsa-miR-107 hsa-miR-124-3p hsa-miR-125b-5p hsa-miR-138-5p hsa-miR-18a-5p hsa-miR-192-5p hsa-miR-199b-5p hsa-miR-20a-5p hsa-miR-20b-5p hsa-miR-215-5p hsa-miR-33a-5p hsa-miR-378a-3p hsa-miR-424-5p hsa-miR-519c-3p hsa-miR-9-5p
